congenital muscular dystrophy-dystroglycanopathy type A3
Rattus norvegicus, Alliance of Genome Resources disease annotations

A congenital muscular dystrophy-dystroglycanopathy type A that has material basis in homozygous or compound heterozygous mutation in POMGNT1 on 1p34.1.

Identifier: DOID:0111236
Synonyms: congenital muscular dystrophy-dystroglycanopathy with brain and eye anomalies type A3; MDDGA3; muscular dystrophy-dystroglycanopathy (congenital with brain and eye anomalies), type A, 3; Walker-Warburg syndrome or muscle-eye-brain disease, POMGNT1-related
Parent terms: is a congenital muscular dystrophy-dystroglycanopathy type A
Evidence codes: IEA electronic annotation

Associated genes (1):
- Pomgnt1 (protein O-linked mannose N-acetylglucosaminyltransferase 1 (beta 1,2-)): implicated via orthology, IEA based on POMGNT1 (Hsa)
